STBD1 (Homo sapiens): relations recorded in curated interaction databases

STBD1 interacts with AGL (IntAct/BioGRID) [PMID 28514442, 33961781]; AKAP1 (BioGRID) [PMID 34079125]; AMY1A (IntAct/BioGRID) [PMID 26186194, 28514442]; AMY1B (IntAct/BioGRID) [PMID 26186194, 28514442]; AMY1C (IntAct/BioGRID) [PMID 26186194, 28514442]; ATF7IP (BIND/IntAct/HPRD) [PMID 15231748]; ATP2A1 (BioGRID) [PMID 34079125]; AXL (BioGRID) [PMID 35022314]; B3GAT1 (BioGRID) [PMID 34079125]; BCAP31 (BioGRID) [PMID 34079125]; CANX (IntAct/BioGRID) [PMID 29568061]; CAV2 (BioGRID) [PMID 33961781]; CAVIN3 (BioGRID) [PMID 33961781]; CDC42 (BioGRID) [PMID 31871319]; CKAP4 (BioGRID) [PMID 34079125]; CLEC4D (BioGRID) [PMID 34709727]; CLEC4E (BioGRID) [PMID 34709727]; COL4A2 (BioGRID) [PMID 26186194]; CXADR (BioGRID) [PMID 34079125]; CYP2C9 (BioGRID) [PMID 34079125]; DERL1 (BioGRID) [PMID 34079125]; DHFR2 (BioGRID) [PMID 34079125]; DNAJC1 (BioGRID) [PMID 33957083]; DNAJC16 (BioGRID) [PMID 33957083]; DNAJC25 (BioGRID) [PMID 33957083].
STBD1 interacts with ELOVL5 (BioGRID) [PMID 34079125]; EMD (BioGRID) [PMID 34079125]; EPM2A (IntAct/BioGRID) [PMID 26186194, 28514442, 33961781]; ERGIC1 (BioGRID) [PMID 34079125]; ERGIC2 (BioGRID) [PMID 34079125]; FIS1 (BioGRID) [PMID 32877691]; FKBP8 (BioGRID) [PMID 32877691]; GABARAP (IntAct/BioGRID) [PMID 20562859, 26186194, 28514442, 33961781]; GABARAPL1 (IntAct/BioGRID) [PMID 20562859, 21893048, 26186194, 28514442, 33961781]; GABARAPL2 (IntAct/BioGRID) [PMID 20562859]; GBE1 (IntAct/BioGRID) [PMID 28514442, 33961781]; GJA1 (BioGRID) [PMID 34079125]; GJD3 (BioGRID) [PMID 34079125]; GPRASP2 (BioGRID) [PMID 33961781]; GYG1 (IntAct/BioGRID) [PMID 26186194, 28514442, 33961781]; GYG2 (IntAct/BioGRID) [PMID 26186194, 28514442, 33961781]; GYS1 (IntAct/BioGRID) [PMID 26186194, 28514442, 33961781]; GYS2 (IntAct/BioGRID) [PMID 26186194, 28514442]; HMGN1 (BioGRID) [PMID 33961781]; HSD17B11 (BioGRID) [PMID 34079125]; HSD3B7 (BioGRID) [PMID 34079125]; KASH5 (IntAct/BioGRID) [PMID 25416956]; KLRG2 (IntAct/BioGRID) [PMID 28514442, 33961781]; LAMP1 (IntAct/BioGRID) [PMID 29568061]; LAMP3 (BioGRID) [PMID 34079125].
STBD1 interacts with LMAN1 (BioGRID) [PMID 34079125]; LNPK (BioGRID) [PMID 34079125]; LRRC59 (BioGRID) [PMID 34079125]; MAP1LC3A (IntAct/BioGRID) [PMID 35044719]; MAP1LC3B (IntAct) [PMID 20562859]; MARCHF5 (BioGRID) [PMID 32877691]; MEPCE (BioGRID) [PMID 29845934]; MID1 (IntAct/BioGRID) [PMID 26186194, 28514442, 33961781]; MOV10 (BioGRID) [PMID 22658674]; MTCH2 (BioGRID) [PMID 32877691]; NUP155 (BioGRID) [PMID 34079125]; OTULINL (BioGRID) [PMID 31056421]; PANX1 (BioGRID) [PMID 34079125]; PLGRKT (IntAct) [PMID 29568061]; PPP1R3B (BioGRID) [PMID 33961781]; PPP1R3C (IntAct/BioGRID) [PMID 26186194, 28514442, 33961781]; PPP1R3D (IntAct/BioGRID) [PMID 26186194, 28514442, 33961781]; PRKAB2 (IntAct/BioGRID) [PMID 28514442, 33961781]; PTPN1 (BioGRID) [PMID 32877691]; PTRH2 (BioGRID) [PMID 29568061]; PXMP2 (BioGRID) [PMID 34079125]; PYGB (IntAct/BioGRID) [PMID 26186194, 28514442, 33961781]; PYGL (BioGRID) [PMID 33961781]; PYGM (BioGRID) [PMID 33961781]; RAB11A (BioGRID) [PMID 34079125, 37232246].
STBD1 interacts with RAB25 (BioGRID) [PMID 37232246]; RAB35 (BioGRID) [PMID 34079125]; RAB3B (BioGRID) [PMID 34079125]; RAB4A (BioGRID) [PMID 34079125]; RAB5A (BioGRID) [PMID 34079125]; RAB5C (BioGRID) [PMID 34079125]; RAB7A (BioGRID) [PMID 34432599]; RAB9A (BioGRID) [PMID 34079125]; RAC2 (BioGRID) [PMID 31871319]; RAC3 (BioGRID) [PMID 31871319]; REEP5 (BioGRID) [PMID 34079125]; RHBDD1 (BioGRID) [PMID 31177093]; RHBDF2 (BioGRID) [PMID 31177093]; RHOA (BioGRID) [PMID 31871319]; RHOC (BioGRID) [PMID 31871319]; RHOD (BioGRID) [PMID 31871319]; RHOG (BioGRID) [PMID 31871319]; RHOT2 (BioGRID) [PMID 32877691]; RIGI (BioGRID) [PMID 32513696]; RMDN3 (BioGRID) [PMID 32877691]; RND2 (BioGRID) [PMID 31871319]; RNF43 (BioGRID) [PMID 34702444]; RPN1 (BioGRID) [PMID 34079125]; RPN2 (BioGRID) [PMID 34079125]; SEC61B (BioGRID) [PMID 34079125].
STBD1 interacts with SEC62 (BioGRID) [PMID 32788342, 34079125]; SEC63 (BioGRID) [PMID 33957083]; SLC25A46 (BioGRID) [PMID 32877691]; SSR1 (BioGRID) [PMID 34079125]; ST7 (BioGRID) [PMID 29395067]; STIM1 (BioGRID) [PMID 34079125]; STX4 (BioGRID) [PMID 34079125]; STX7 (BioGRID) [PMID 34079125]; SYNE3 (BioGRID) [PMID 34079125]; TMPO (BioGRID) [PMID 34079125]; TMPRSS11B (BioGRID) [PMID 34709727]; TMPRSS2 (BioGRID) [PMID 34709727]; TMPRSS4 (BioGRID) [PMID 34709727]; TMT1A (BioGRID) [PMID 34079125]; TOMM22 (IntAct/BioGRID) [PMID 29568061]; TP53 (BioGRID) [PMID 32807901]; WDFY1 (IntAct/BioGRID) [PMID 26186194, 28514442, 33961781]; XPO5 (BioGRID) [PMID 33961781]; ZNF787 (BioGRID) [PMID 33961781].